triple-negative breast cancer
Mus musculus, Alliance of Genome Resources disease annotations

A breast cancer that is characterized by the absence of estrogen, progresterone and HER2 (EBBR2) receptors.

Identifier: DOID:0060081
Synonyms: HR-/HER2- breast cancer; HR-negative/HER2-negative breast cancer; human epidermal growth factor receptor 2 negative/hormone receptor negative breast cancer; TNBC; triple-negative breast cancer (TNBC / HR-/HER2-); triple-receptor negative breast cancer
Parent terms: is a HER2 negative breast cancer; is a hormone receptor-negative breast cancer
Evidence codes: IEA electronic annotation; TAS traceable author statement

Associated genes (6):
- Kdm6a (lysine (K)-specific demethylase 6A): implicated via orthology, IEA based on KDM6A (Hsa)
- Barhl1 (BarH like homeobox 1): marker via orthology, IEA based on BARHL1 (Hsa)
- Frmd3 (FERM domain containing 3): implicated, TAS (Frmd3<em1Zhaj>) PMID:38959315
- Ulk3 (unc-51-like kinase 3): implicated via orthology, IEA based on ATG1 (Sce)
- Antxr1 (anthrax toxin receptor 1): marker via orthology, IEA based on ANTXR1 (Hsa)
- Trp73 (transformation related protein 73): marker via orthology, IEA based on TP73 (Hsa)
